Set: Glucose
Species: Homo sapiens
Database: Enrichr library Metabolomics Workbench Metabolites 2022
Set type: enzymes and proteins linked to a metabolite
Resource: https://www.metabolomicsworkbench.org/

Genes (22):
HK1, TREH, GCK, HK3, LALBA, GALM, B4GALT2, AKR1B1, B4GALT1, GANAB, GLB1, GAA, LCT, G6PC3, HK2, G6PC2, SI, MGAM, GBA2, GLA, MOGS, AKR1B10
